histone deubiquitinase activity
Macaca mulatta, Gene Ontology annotations

A deubiquitinase that cleaves ubiquitin from a histone protein to which it is conjugated.

Identifier: GO:0140934
Parent terms: is a deubiquitinase activity; is a histone modifying activity
Child terms with annotated genes: histone H2B deubiquitinase activity (4); histone H2A deubiquitinase activity (6)
Aspect: molecular function
Evidence codes: IEA electronic annotation

Genes annotated directly (2):
- MINDY2 (MINDY lysine 48 deubiquitinase 2): enables, IEA
- MINDY1 (MINDY lysine 48 deubiquitinase 1): enables, IEA

Further genes annotated to more specific terms (8):
- USP51 (ubiquitin specific peptidase 51)
- USP49 (ubiquitin specific peptidase 49)
- MYSM1 (Myb like, SWIRM and MPN domains 1)
- BAP1 (BRCA1 associated deubiquitinase 1)
- USP16 (ubiquitin specific peptidase 16)
- USP3 (ubiquitin specific peptidase 3)
- USP36 (ubiquitin specific peptidase 36)
- USP22 (ubiquitin specific peptidase 22)
